(-)-Gallocatechin gallate
Homo sapiens, Probes & Drugs

Targets (16):
- PGD (phosphogluconate dehydrogenase): biochemical pActivity 5.84
- HSP90AB1 (heat shock protein 90 alpha family class B member 1): biochemical pActivity 4.47
- HSD17B8 (hydroxysteroid 17-beta dehydrogenase 8): biochemical pActivity 5.96
- FABZ: biochemical pActivity 6.22
- KRAS (KRas proto-oncogene, GTPase): cellular pActivity 4.0
- PKMYT1 (protein kinase, membrane associated tyrosine/threonine 1): biochemical pActivity 6.8
- DYRK1A (dual specificity tyrosine phosphorylation regulated kinase 1A): biochemical pActivity 6.92
- SIRT6 (sirtuin 6): biochemical pActivity 5.27
- FABI: biochemical pActivity 6.3
- MET (MET proto-oncogene, receptor tyrosine kinase): biochemical pActivity 5.0
- ZWF1: biochemical pActivity 6.64
- PSMB5 (proteasome 20S subunit beta 5): biochemical pActivity 6.73
- SNCA (synuclein alpha): biochemical pActivity 5.97; cellular pActivity 5.44
- ECE1 (endothelin converting enzyme 1): cellular pActivity 5.7
- BCL2 (BCL2 apoptosis regulator): biochemical pActivity 6.63
- MUS81 (MUS81 structure-specific endonuclease subunit): cellular pActivity 5.7
